Organism: Homo sapiens
Source: Enrichr library DSigDB
Set type: genes related to a drug: targets, kinase assay hits, perturbation signatures and literature links
Resource: http://tanlab.ucdenver.edu/DSigDB/DSigDBv1.0/

Genes (15):
CHRM3, PTK2, CYP3A4, CHRM4, CHRM2, CHRM1, IL1B, CASP3, MAPT, SLC22A2, CYP2C9, MAPK8, CYP2C19, CYP2A6, RGS4

Set: pilocarpine CTD 00006560
